# negative regulation of axonogenesis (GO:0050771)

Organism: Caenorhabditis elegans
Source: WormEnrichr library Coexpression Predicted GO Biological Process 2018
Set type: genes predicted for the term from their co-expression with genes already linked to it

Genes (200):
aat-5, abt-2, abts-3, ace-2, acy-1, acy-2, acy-3, aex-3, amt-3, B0198.3, bug-1, cab-1, camt-1, catp-7, cca-1, ccb-1, cccp-1, cdk-14, cdka-1, ceh-18, cfi-1, cha-1, che-12, che-3, ckk-1,
ckr-2, clip-1, cpna-5, daf-37, daf-4, daf-5, daf-8, dep-1, dgk-1, dig-1, dkf-2, dlk-1, dop-2, dop-5, dyn-1, eat-4, egl-10, egl-19, egl-2, egl-21, egl-8, epg-5, exc-5, F10E7.9, F10G7.10,
F21D12.3, F54C9.7, fbxl-1, flp-1, fmi-1, frm-1, frm-3, gap-1, gar-1, gar-2, gar-3, gbb-1, gbb-2, gcy-12, gcy-15, gcy-22, gcy-28, glc-3, gon-1, gpa-3, gpa-7, gpcp-1, grk-2, hecw-1, hif-1,
ida-1, ist-1, jac-1, jnk-1, jph-1, kcc-2, kcnl-2, kin-1, kin-29, klc-2, klu-2, lad-2, lgc-39, lgc-50, lgc-56, lin-14, lin-2, lin-59, lrk-1, lrp-2, M03C11.1, madd-4, magi-1, mapk-15, marc-5,
mca-3, mec-1, mgl-2, mgl-3, mlk-1, mod-1, mrp-1, mrp-6, nca-2, ncr-1, ncx-4, ncx-5, nhr-6, nlp-14, npr-16, npr-28, nsf-1, odr-10, olrn-1, pad-1, par-1, pde-1, pde-3, pde-4, pde-6,
pdfr-1, pifk-1A, plc-1, plx-2, ptl-1, ptp-3, qui-1, rbc-1, rbf-1, rig-6, rimb-1, rpm-1, sad-1, saeg-1, sbt-1, scd-2, sel-2, ser-3, slo-1, slo-2, sma-10, sma-9, snt-4, syd-1, syg-1,
tag-180, tank-1, tat-2, tax-6, tbc-16, tbc-17, tbc-8, tmc-1, tom-1, tpa-1, trk-1, trp-1, trp-2, ttc-7, twk-39, twk-7, tyra-3, ubc-17, unc-10, unc-103, unc-104, unc-13, unc-14, unc-16, unc-18,
unc-2, unc-25, unc-26, unc-31, unc-32, unc-33, unc-36, unc-41, unc-44, unc-55, unc-63, unc-64, unc-68, unc-7, unc-70, unc-73, unc-77, unc-79, unc-80, unc-82, unc-83, unc-9, Y92H12A.2, zfh-2, zoo-1
